# GSK323543A

Organism: Homo sapiens
Source: Probes & Drugs

Targets (15):
- ABL2 (ABL proto-oncogene 2, non-receptor tyrosine kinase): inhibitor; biochemical pActivity 6.01
- BTK (Bruton tyrosine kinase): inhibitor; biochemical pActivity 5.94
- DDR1 (discoidin domain receptor tyrosine kinase 1): inhibitor; biochemical pActivity 5.72
- EGFR (epidermal growth factor receptor): inhibitor; biochemical pActivity 5.67
- ERCC2 (ERCC excision repair 2, TFIIH core complex helicase subunit): inhibitor; biochemical pActivity 5.8
- HCK (HCK proto-oncogene, Src family tyrosine kinase): inhibitor; biochemical pActivity 6.24
- HT1: biochemical pActivity 5.75
- LCK (LCK proto-oncogene, Src family tyrosine kinase): inhibitor; biochemical pActivity 6.01
- LYN (LYN proto-oncogene, Src family tyrosine kinase): inhibitor; biochemical pActivity 5.84
- MAPKAPK2 (MAPK activated protein kinase 2): inhibitor; biochemical pActivity 6.06
- RET (ret proto-oncogene): inhibitor; biochemical pActivity 6.54
- RIPK3 (receptor interacting serine/threonine kinase 3): inhibitor; biochemical pActivity 6.0
- SLC2A1 (solute carrier family 2 member 1): biochemical pActivity 5.53
- TNK1 (tyrosine kinase non receptor 1): inhibitor; biochemical pActivity 6.54
- YES1 (YES proto-oncogene 1, Src family tyrosine kinase): inhibitor; biochemical pActivity 6.4
